ABprpapapa
Caenorhabditis elegans, Alliance of Genome Resources curated wild-type expression

embryonic cell

Identifier: WBbt:0006487
Parent terms: is a embryonic cell

Genes expressed here (3):
- egl-18 (Putative transcription factor egl-18): (Nematoda Life Stage, in situ reporter) PMID:11532911
- elt-6 (Transcription factor elt-6): (Nematoda Life Stage, in situ reporter) PMID:11532911
- ten-1 (EGF-like domain-containing protein;Teneurin-1;Tox-GHH domain-containing protein): (Nematoda Life Stage, in situ reporter) PMID:15936327
